Organism: Homo sapiens
Source: miEAA, miRTarBase mature

microRNAs (69):
- hsa-miR-6807-5p
- hsa-miR-149-3p
- hsa-let-7g-5p
- hsa-miR-4458
- hsa-miR-6788-5p
- hsa-miR-30b-3p
- hsa-let-7d-5p
- hsa-miR-887-5p
- hsa-miR-4500
- hsa-miR-30c-1-3p
- hsa-miR-7106-5p
- hsa-miR-1197
- hsa-miR-4451
- hsa-miR-6831-5p
- hsa-miR-1233-5p
- hsa-miR-1258
- hsa-miR-16-1-3p
- hsa-miR-665
- hsa-miR-3689c
- hsa-miR-4284
- hsa-let-7a-5p
- hsa-let-7i-5p
- hsa-miR-3122
- hsa-miR-3689b-3p
- hsa-miR-7977
- hsa-miR-6799-5p
- hsa-miR-450a-1-3p
- hsa-let-7c-5p
- hsa-miR-6513-5p
- hsa-miR-383-3p
- hsa-miR-3152-5p
- hsa-miR-6840-3p
- hsa-miR-3117-3p
- hsa-miR-6778-5p
- hsa-miR-6499-3p
- hsa-miR-29a-3p
- hsa-miR-3927-3p
- hsa-miR-4775
- hsa-miR-6780a-5p
- hsa-miR-1273h-5p
- hsa-let-7e-5p
- hsa-miR-3689a-3p
- hsa-miR-383-5p
- hsa-let-7f-5p
- hsa-miR-181a-5p
- hsa-miR-6883-5p
- hsa-miR-6516-5p
- hsa-miR-98-5p
- hsa-miR-545-5p
- hsa-miR-550b-2-5p
- hsa-miR-455-3p
- hsa-miR-1227-3p
- hsa-miR-26a-5p
- hsa-let-7b-5p
- hsa-miR-4645-3p
- hsa-miR-4761-5p
- hsa-miR-124-3p
- hsa-miR-3913-5p
- hsa-miR-4728-5p
- hsa-miR-6086
- hsa-miR-30c-2-3p
- hsa-miR-2467-5p
- hsa-miR-625-5p
- hsa-miR-6779-5p
- hsa-miR-4699-5p
- hsa-miR-130b-3p
- hsa-miR-6785-5p
- hsa-miR-4774-3p
- hsa-miR-377-5p

microRNA set: AHR
